# ATP-dependent polydeoxyribonucleotide 5'-hydroxyl-kinase activity

Organism: Xenopus laevis
Source: Gene Ontology annotations
Aspect: molecular function
Evidence codes: IEA electronic annotation

Catalysis of the reaction: ATP + 5'-dephospho-DNA = ADP + 5'-phospho-DNA.

Genes annotated directly (2):
- clp1.L (cleavage factor polyribonucleotide kinase subunit 1 L homeolog): enables, IEA
- pnkp.S (polynucleotide kinase 3'-phosphatase S homeolog): enables, IEA

Identifier: GO:0046404
Synonyms: ATP-dependent DNA kinase activity
Parent terms: is a ATP-dependent polynucleotide 5'-hydroxyl-kinase activity
